GO term: DNA synthesis involved in DNA repair
Species: Schizosaccharomyces pombe
Database: Gene Ontology annotations
Description: Synthesis of DNA that proceeds from the broken 3' single-strand DNA end and uses the homologous intact duplex as the template.
Identifier: GO:0000731
Parent terms: is a DNA biosynthetic process; part of DNA repair
Child terms with annotated genes: DNA synthesis involved in UV-damage excision repair (4)
Aspect: biological process
Evidence codes: IBA biological aspect of ancestor; IEA electronic annotation

Genes annotated directly (3):
- cdm1 (DNA polymerase delta subunit Cdm1): involved in, IEA; IBA
- pol1 (DNA-directed DNA polymerase alpha catalytic subunit POL1): involved in, IBA
- mgs1 (DNA replication ATPase): involved in, IBA

Further genes annotated to more specific terms (3):
cdc1 cdc27 cdc6
